Organism: Mus musculus
Source: miEAA, miRTarBase mature

microRNAs (1):
mmu-miR-26a-5p

microRNA set: Cyp51
